DNMT1 (DNA methyltransferase 1)
Homo sapiens, ChEA3 tissue library, muscle

Content: genes co-expressed with the factor in samples of this tissue

Co-expressed genes (300):
MCM7, FOXM1, CDCA8, ORC1, NUP188, NCAPH, ATAD2, EZH2, NUCLEOLIN, TRIP13, MYBL2, CAD, HJURP, CENPO, TPX2, MCM6, MCM10, RAD54L, LMNB1, TYMS, SPAG5, ILF3, KIF2C, NCAPG, DSCC1,
DBF4, PSRC1, KIF15, NCAPD2, RP11-424C20.2, DDX12P, GINS2, MKI67, CLSPN, ZWINT, RRM2, TICRR, KPNB1, SGO2, GINS4, DEPDC1B, KIF4A, IPO9, PAICS, E2F1, KIF18B, LMNB2, BUB3, NOLC1, TIMELESS,
PLK4, ZNF887P, KHSRP, RECQL4, HASPIN, KIFC1, BUB1B, SMC2, NCAPD3, EME1, CDCA7, HDAC1, NASP, SAPCD2, TACC3, RAD51, CDC20, RAD51AP1, CEP72, GTSE1, CDC6, MCM4, CDCA5, CKAP2L, XPO5,
CENPA, FANCA, SMARCD1, POLD1, CENPU, PIMREG, RUMY4, NCAPG2, TROAP, MCM2, LIG1, RUMY2, CHAF1A, PLK1, PTBP1, UHRF1, SMC4, PKMYT1, NUF2, RCC2, HELLS, TUBA1B, TMPO, DSN1, KIF11,
XRCC5, TEDC2, STIL, CIP2A, MAGEA2B, KCNG3, CYP4F32P, ESPL1, NDC1, DHX9, AURKB, RFC2, HNRNPD, SUPT16H, SKA3, DNA2, MCIDAS, KIF18A, TTLL4, KHDRBS1, APOBEC3B, ANP32B, FBXO5, RFWD3, PRC1,
KIF23, POLQ, SP9, CDC45, FSD1, CNIH2, TK1, HNRNPA3, PPIA, JPT2, SAE1, BLM, DDX39A, RPL7A, BIRC5, GPRIN1, PASK, CDCA2, HNRNPUL1, RFC4, RUMY1, PRAME, UBE2C, ELAVL1, SRSF6,
PHF19, DHX33, MIS18A, ILF2, TUBB, NEMP1, ASF1B, MELK, CCNB1, DCLRE1B, TCOF1, RASGEF1C, FANCI, ODF2, NUP205, MCM5, RNASEH2A, SF3B2, ZWILCH, NEIL3, MCM3, SMARCA4, GINS1, CCND3, POLE2,
DTL, PFAS, CHTF18, AURKA, CSAG4, CNOT9, RP11-195B21.3, FANCG, CDC7, CCT6A, HDAC2, E2F2, STMN3, HSPD1, ACTBP9, SSRP1, U2AF2, MAGEA2, HNRNPKP4, NUSAP1, MSH6, UBE2S, AC243687.1, SRSF7, USP1,
HNRNPA1P52, SMPD4, SRSF3, EEF2, RRP1B, WDR76, CENPE, MTFR2, YWHAQ, HNRNPA1P2, PRR11, HEY1, RAD21, CTD-2033A16.2, TONSL, SNRNP40, EWSR1, MSH2, CDC25C, TTF2, UBE2SP1, TOE1, RCC1, E2F6P4, SRSF1,
SET, RBBP4, SNRNP200, RP11-312J18.5, ARHGAP11A, PSMC3IP, TTK, CASP2, PTMA, TCF3, NUP85, RACGAP1, HNRNPA1P13, GART, NONO, QSOX2, NSD2, RUVBL1, ENTR1, RP11-325P15.2, CDT1, HNRNPA3P14, BUB1, C18orf54, MAGEA6,
RBBP8, SMC3, RP11-760D2.10, NUP50, CIT, MAGEA11, CEP55, MOV10, MTBP, RPL12P38, RP11-956J14.2, HNRNPA1P9, ANP32E, HNRNPA1P30, CFL1P2, GTF3C4, POC1A, ERCC6L, CSE1L, CDK2, PSAT1P1, HNRNPA3P4, IQGAP3, CCT3, CDCA4,
GATAD2A, PRR22, CENPM, ASAP1, INCENP, BAZ1B, MASTL, SACK1D, RFC3, HNRNPA1, CT45A2, RP11-124D9.1, TUBB4B, CDC25A, NXF2, SNX18P14, FBL, POLA2, HNRNPA1P65, RAC3, RUMY3, CIMIP2A, DEPDC1, SRSF2, TNPO2
